Organism: Homo sapiens
Source: singleCellBase
Tissue: Pancreas

Markers, PMID 31699795 (2):
PECAM1 PLVAP

Markers, PMID 32579880 (1):
- PECAM1 (platelet and endothelial cell adhesion molecule 1)

Markers, PMID 32988401 (2):
- VWF (von Willebrand factor)
- KDR (kinase insert domain receptor)

Markers, PMID 33212097 (7):
SPARCL1, SLCO2A1, FLT1, PLVAP, CD74, VWF, CD36

Cell type: Endothelial cells, Pancreas
Papers: Single-Cell RNA Sequencing Reveals Stromal Evolution into LRRC15+ Myofibroblasts as a Determinant of Patient Response to Cancer Immunotherapy | A Human Pluripotent Stem Cell-based Platform to Study SARS-CoV-2 Tropism and Model Virus Infection in Human Cells and Organoids | Single-cell transcriptome analysis of tumor and stromal compartments of pancreatic ductal adenocarcinoma primary tumors and metastatic lesions | Single-Nucleus and In Situ RNA-Sequencing Reveal Cell Topographies in the Human Pancreas
